# MG(16:1(9Z)/0:0/0:0)

Organism: Homo sapiens
Source: Harmonizome dataset HMDB Metabolites of Enzymes
Set type: metabolite
Association: protein-metabolite associations by manual literature curation
Measurement: association by literature curation

Genes (8):
- ACP6 (acid phosphatase 6, lysophosphatidic)
- AGK (acylglycerol kinase)
- ENPP6 (ectonucleotide pyrophosphatase/phosphodiesterase 6)
- LIPE (lipase E, hormone sensitive type)
- MGLL (monoglyceride lipase)
- MOGAT1 (monoacylglycerol O-acyltransferase 1)
- MOGAT2 (monoacylglycerol O-acyltransferase 2)
- MOGAT3 (monoacylglycerol O-acyltransferase 3)

Link: http://www.hmdb.ca/metabolites/HMDB11565
